# PMC2688209-ar2678-S1.doc-0-Genes Down-Regulated At T12 1

Organism: Homo sapiens
Source: Enrichr library Rummagene signatures
Set type: gene sets mined from supplementary tables of open-access papers
Resource: https://rummagene.com/

Labelled down (173):
KLHL5, AFDN, B3GAT2, USP25, NREP, RASGEF1A, MGA, SCO2, MOV10, MSC, H2AC4, CASS4, SUGP2, LAT, DOK1, MRC2, SPOCK2, RACGAP1, NHSL1, DAPP1, SBNO2, ADAMTSL1, FCN2, HMMR, TC2N,
EXOSC9, LBR, ACAP1, CTLA4, ARHGEF7, DCN, PCF11, EZH2, PIGW, FCN1, PDGFA, HOXA10, AKAP12, RASA4, NELL2, DOCK10, ITGAL, CD180, BMP1, FLNC, EMSY, SGCD, SDF2L1, DYNC1I2, TSHZ2,
EPM2AIP1, NFKB2, PRC1, IL21R, SCAMP1, H2AC8, USP7, ALDH1A3, ZBTB16, RNF213, MLIP, C1GALT1, P4HB, PIEZO2, FNBP1, SPAG5, PPP3CA, BIRC3, EIF5A, TTK, CTTN, COCH, STEAP2, TLE4, TMEM259,
EIF4B, SORL1, NLRC3, PASK, NUF2, TOB1, MSI2, CCNL1, IL16, PPP1R16B, CENPA, PDZRN4, PGF, HBS1L, PBX2, CYP1B1, MYCN, FAXDC2, LEFTY2, ERLEC1, H2AC19, R3HDM4, TK2, PTPRD, HNRNPD,
NLRP1, PRDM1, DGKQ, REEP1, H2AC18, CSAD, ARHGAP24, RREB1, SIPA1, PSME2, PSRC1, DAAM1, NUP210, INPP5D, EXOC7, FKBP10, RASSF4, RBMS3, PGK1, TUBA4A, DDR2, NAP1L1, BRIP1, RPS14, BCL11A,
CACNA2D4, WASL, PLEKHO1, ADAM28, RPL18A, AGFG1, TRAF3IP3, PLSCR4, PRUNE2, ORC6, VAMP1, RASA4B, CARMIL1, YWHAE, LCP2, G3BP1, PRKCB, RCN3, DCAF8, APAF1, GNG12, TNFRSF1B, ACSL4, CDCA7, MELK,
C1QTNF3, JAK2, DEF6, NUSAP1, KLF9, CTSH, EIF5AL1, LTB, UBE2H, SULF1, TACC3, DCBLD2, CFB, JAK3, CYTH4, STAB1, PHF21A, HELLS, PLEKHM1, AHNAK2, GBP5, FKBP11, DIO2

Study: PMC2688209
